Organism: Danio rerio
Source: Alliance of Genome Resources disease annotations
Further genes annotated only to more specific terms: 487
Evidence codes: IEA electronic annotation

Associated genes (5):
- gstp1.1 (glutathione S-transferase pi 1.1): marker via orthology, IEA based on GSTP1 (Hsa)
- gstp1.2 (glutathione S-transferase pi 1.2): marker via orthology, IEA based on GSTP1 (Hsa)
- icam3 (intercellular adhesion molecule 3): marker via orthology, IEA based on ICAM1 (Hsa)
- il10 (interleukin 10): marker via orthology, IEA based on IL10 (Hsa)
- il1fma (interleukin-1 family member A): marker via orthology, IEA based on IL1RN (Hsa)

Disease: bronchus carcinoma
A bronchus cancer that has material basis in epithelial cells.
Identifier: DOID:3904
Synonyms: BC - bronchogenic carcinoma; Bronchial Carcinoma; bronchial carcinomas; Bronchogenic Carcinoma; bronchogenic carcinomas
Parent terms: is a bronchus cancer; is a carcinoma
Child terms with annotated genes: lung non-small cell carcinoma (476); lung small cell carcinoma (63)
